nephrotic syndrome type 17
Xenopus laevis, Alliance of Genome Resources disease annotations

A familial nephrotic syndrome that has material basis in by homozygous or compound heterozygous mutation in the NUP85 gene on chromosome 17q25.

Identifier: DOID:0080392
Synonyms: NPHS17; NUP85-RELATED CONDITION
Parent terms: is a autosomal recessive disease; is a familial nephrotic syndrome
Evidence codes: IEA electronic annotation

Associated genes (1):
- nup85.L (nucleoporin 85kDa L homeolog): implicated via orthology, IEA based on NUP85 (Hsa)
